COMPOUND 8H [PMID: 22765894]
Homo sapiens, DGIdb

Targets (11):
- FGFR1 (fibroblast growth factor receptor 1): inhibitor; GuideToPharmacology
- FLT1 (fms related receptor tyrosine kinase 1): inhibitor; GuideToPharmacology
- FLT3 (fms related receptor tyrosine kinase 3): inhibitor; GuideToPharmacology
- FLT4 (fms related receptor tyrosine kinase 4): inhibitor; GuideToPharmacology
- KDR (kinase insert domain receptor): inhibitor; GuideToPharmacology
- KIT (KIT proto-oncogene, receptor tyrosine kinase): inhibitor; GuideToPharmacology
- MAP4K3 (mitogen-activated protein kinase kinase kinase kinase 3): inhibitor; GuideToPharmacology
- PDGFRA (platelet derived growth factor receptor alpha): inhibitor; GuideToPharmacology
- PDGFRB (platelet derived growth factor receptor beta): inhibitor; GuideToPharmacology
- RPS6KA3 (ribosomal protein S6 kinase A3): inhibitor; GuideToPharmacology
- SRC (SRC proto-oncogene, non-receptor tyrosine kinase): inhibitor; GuideToPharmacology
